Cell type: Tissue resident memory T(TRM) cell, Lung, Non-small Cell Lung Cancer
Species: Homo sapiens
Database: CellMarker 2.0
Papers: M1 hot tumor-associated macrophages boost tissue-resident memory T cells infiltration and survival in human lung cancer. Journal for immunotherapy of cancer 2020 (PMID 32699181) | Distinct tumor-infiltrating lymphocyte landscapes are associated with clinical outcomes in localized non-small-cell lung cancer. Annals of oncology : official journal of the European Society for Medical 2021 (PMID 34653632)
Tissue: Lung
Condition: Non-small Cell Lung Cancer

Marker genes (1):
- ITGAE (integrin subunit alpha E): reported as CD103; experiment (PMID 32699181, 34653632)
